Phenotype: chemical compound accumulation: decreased (phosphatidylinositol bisphosphate)
Species: Saccharomyces cerevisiae S288C
Database: Saccharomyces Genome Database phenotype annotations
Parent terms: is a chemical compound accumulation: decreased

Genes whose perturbation gives this phenotype (1):
- INP51 (phosphoinositide 5-phosphatase INP51): overexpression, classical genetics PMID:9565610
